Organism: Caenorhabditis elegans
Source: WormEnrichr library GO Molecular Function 2018
Set type: genes annotated to a Gene Ontology molecular function

Genes (9):
- hut-1 (UAA transporter)
- nstp-3 (UDP-galactose transporter)
- nstp-4 (UDP-N-acetylglucosamine/UDP-N-acetylgalactosaminetransporter nstp-4)
- nstp-5 (UDP-galactose transporter)
- nstp-6 (Nucleotide Sugar TransPorter family)
- nstp-7 (Nucleotide Sugar TransPorter family)
- nstp-8 (Nucleotide Sugar TransPorter family)
- sqv-7 (UDP-sugar transporter sqv-7)
- srf-3 (UDP-galactose/UDP-N-acetylglucosamine transporter srf-3)

Gene set: UDP-galactose transmembrane transporter activity (GO:0005459)
